IVNS1ABP (influenza virus NS1A binding protein) (part 1 of 2)
Homo sapiens, TFLink, small- and large-scale evidence

Targets (7271):
AAAS, AADAT, AAGAB, AAMDC, AAR2, AARS2, AARSD1, ABCA2, ABCA3, ABCA5, ABCA7, ABCB10, ABCB6, ABCB9, ABCC1, ABCC10, ABCC2, ABCC3, ABCC4, ABCD3, ABCD4, ABCE1, ABCF2, ABCG2, ABHD10,
ABHD11, ABHD12, ABHD14A, ABHD14A-ACY1, ABHD14B, ABHD15, ABHD17B, ABHD18, ABHD2, ABHD3, ABHD4, ABHD5, ABHD6, ABHD8, ABI1, ABI2, ABITRAM, ABL1, ABL2, ABLIM3, ABR, ABRAXAS1, ABT1, ABTB2, ABTB3,
ACACA, ACAD10, ACAD8, ACAD9, ACADM, ACADVL, ACAP1, ACAP2, ACAP3, ACAT2, ACBD3, ACBD4, ACBD5, ACCS, ACD, ACER2, ACHE, ACIN1, ACKR2, ACKR5, ACLY, ACO1, ACOT13, ACOT2, ACOT8,
ACOX1, ACP2, ACSF2, ACSL3, ACSS2, ACSS3, ACTA2, ACTB, ACTL6A, ACTMAP, ACTN1, ACTN3, ACTN4, ACTR10, ACTR1A, ACTR2, ACTR3, ACTR8, ACVR1, ACVR1C, ACVR2A, ACVR2B, ACY1, ACYP2, ADAM10,
ADAM11, ADAM15, ADAM17, ADAM22, ADAM9, ADAMTS10, ADAMTS15, ADAMTS17, ADAMTS9, ADAMTSL4, ADAP1, ADAP2, ADAT2, ADCK5, ADGRA2, ADGRA3, ADGRB2, ADGRE5, ADGRF3, ADGRG1, ADGRG6, ADGRL3, ADIPOR2, ADISSP, ADK,
ADNP, ADORA2A, ADORA2B, ADPGK, ADPRM, ADPRS, ADRA1B, ADRA2A, ADSS1, ADSS2, AEBP2, AFAP1, AFF1, AFF4, AFG2B, AFG3L2, AFTPH, AGAP1, AGBL3, AGBL5, AGFG1, AGFG2, AGK, AGL, AGMO,
AGO3, AGPAT2, AGPAT5, AGRN, AGTPBP1, AGTR1, AHCTF1, AHCY, AHCYL1, AHI1, AHNAK, AHRR, AHSA2P, AIDA, AIG1, AIMP1, AIMP2, AJM1, AJUBA, AK1, AK2, AK3, AK5, AK6, AK7,
AKAP1, AKAP12, AKAP13, AKAP3, AKAP7, AKAP8, AKAP9, AKIP1, AKNAD1, AKR1A1, AKR1B1, AKR1B15, AKR1C3, AKR1D1, AKR1E2, AKT1, AKT2, AKT3, AKTIP, ALCAM, ALDH18A1, ALDH1A1, ALDH1A3, ALDH1L2, ALDH3A1,
ALDH3A2, ALDH3B1, ALDH5A1, ALDH6A1, ALDH7A1, ALDOA, ALG1, ALG10, ALG10B, ALG13, ALG14, ALG2, ALG3, ALG5, ALG6, ALKBH2, ALKBH3, ALKBH5, ALKBH6, ALKBH8, ALOX12B, ALOXE3, ALPK2, ALS2, ALX1,
ALYREF, AMACR, AMD1, AMDHD1, AMDHD2, AMER1, AMFR, AMIGO2, AMN1, AMOTL2, AMZ2, ANAPC10, ANAPC11, ANAPC13, ANAPC15, ANAPC16, ANAPC2, ANAPC5, ANG, ANGEL1, ANGPTL4, ANGPTL6, ANKAR, ANKDD1B, ANKHD1,
ANKHD1-EIF4EBP3, ANKIB1, ANKMY2, ANKRA2, ANKRD10, ANKRD11, ANKRD12, ANKRD13A, ANKRD13B, ANKRD13C, ANKRD13C-DT, ANKRD13D, ANKRD16, ANKRD18A, ANKRD18B, ANKRD20A4P, ANKRD23, ANKRD26, ANKRD27, ANKRD29, ANKRD31, ANKRD34A, ANKRD36, ANKRD39, ANKRD46,
ANKRD52, ANKRD54, ANKRD9, ANKS6, ANLN, ANO10, ANO3, ANO6, ANO8, ANP32A, ANP32B, ANP32E, ANTKMT, ANTXR1, ANXA2, ANXA2R, ANXA5, ANXA6, ANXA7, ANXA8L1, AOPEP, AP1AR, AP1G1, AP1S2, AP1S3,
AP2A1, AP2A2, AP2B1, AP3B1, AP3B2, AP3D1, AP3M1, AP3M2, AP3S1, AP3S2, AP4E1, AP4M1, AP4S1, AP5B1, AP5M1, AP5S1, APAF1, APBB1, APBB2, APBB3, APC2, APEX1, APH1A, APH1B, APIP,
APLF, APLP1, APMAP, APOLD1, APOO, APP, APPBP2, APPL1, APPL2, APRT, APTX, AQP3, AQP4, AQR, AR, ARAP3, ARB2A, AREG, ARF1, ARF3, ARF4, ARF5, ARF6, ARFGEF2, ARFIP1,
ARFIP2, ARFRP1, ARG2, ARGLU1, ARHGAP10, ARHGAP11A, ARHGAP12, ARHGAP17, ARHGAP19, ARHGAP21, ARHGAP23, ARHGAP24, ARHGAP26, ARHGAP27, ARHGAP31, ARHGAP33, ARHGAP35, ARHGAP4, ARHGAP40, ARHGAP5, ARHGDIA, ARHGEF1, ARHGEF10, ARHGEF10L, ARHGEF17,
ARHGEF2, ARHGEF26, ARHGEF28, ARHGEF37, ARHGEF40, ARHGEF9, ARID1B, ARID2, ARID4A, ARID5B, ARIH1, ARK2N, ARL1, ARL13B, ARL14EP, ARL15, ARL2BP, ARL3, ARL4A, ARL4C, ARL6IP1, ARL6IP4, ARL6IP5, ARL6IP6, ARMC10,
ARMC7, ARMC8, ARMH4, ARNT, ARNT2, ARPC1A, ARPC2, ARPC3, ARPC4, ARPC4-TTLL3, ARPC5, ARPC5L, ARPP19, ARRB2, ARRDC1, ARRDC2, ARRDC3, ARSB, ARSG, ARSJ, ARSK, ARV1, ASAH1, ASAP1, ASB16,
ASB3, ASB7, ASB8, ASB9, ASCC1, ASCC3, ASCL5, ASDURF, ASF1B, ASH1L, ASH2L, ASNS, ASNSD1, ASPH, ASPHD1, ASPM, ASPSCR1, ASRGL1, ASTN2, ASXL1, ASXL2, ATAD1, ATAD2, ATAD2B, ATAD3A,
ATF1, ATF2, ATF3, ATF4, ATF7IP, ATG10, ATG12, ATG16L1, ATG16L2, ATG3, ATG4A, ATG4B, ATG4C, ATG5, ATIC, ATL1, ATL2, ATM, ATMIN, ATN1, ATOH8, ATOSA, ATOSB, ATP10D, ATP11A,
ATP11C, ATP13A3, ATP13A4, ATP1A1, ATP1B1, ATP1B2, ATP1B3, ATP23, ATP2A3, ATP2B1, ATP5F1B, ATP5F1C, ATP5F1D, ATP5MC2, ATP5MF, ATP5MF-PTCD1, ATP5MJ, ATP5MK, ATP5PD, ATP5PF, ATP5PO, ATP6AP1L, ATP6AP2, ATP6V0A1, ATP6V0C,
ATP6V0D1, ATP6V0E1, ATP6V0E2, ATP6V1A, ATP6V1B2, ATP6V1C1, ATP6V1D, ATP6V1E2, ATP6V1G1, ATP6V1G2, ATP6V1G2-DDX39B, ATP7A, ATP8A1, ATP8B1, ATP8B4, ATPAF1, ATPAF2, ATPSCKMT, ATR, ATRAID, ATRN, ATRX, ATXN1, ATXN2, ATXN2L,
ATXN7, ATXN7L1, ATXN7L3, ATXN7L3B, AUP1, AURKA, AUTS2, AVEN, AVL9, AVPI1, AXIN1, AXIN2, AXL, AZI2, AZIN1, B2M, B3GALNT2, B3GALT4, B3GAT3, B3GLCT, B4GALNT1, B4GALNT4, B4GALT1, B4GALT4, B4GALT6,
B4GAT1, B9D1, B9D2, BABAM2, BAD, BAG1, BAG4, BAG5, BAHCC1, BAIAP2, BAIAP2L1, BAIAP2L2, BAIAP3, BAMBI, BANF1, BANP, BARD1, BASP1, BATF2, BATF3, BAX, BAZ1A, BAZ1B, BAZ2A, BAZ2B,
BBC3, BBIP1, BBLN, BBOF1, BBS1, BBS2, BBS4, BBS5, BBX, BCAM, BCAP29, BCAP31, BCAR1, BCAR3, BCAS3, BCAS4, BCAT2, BCCIP, BCDIN3D, BCHE, BCKDHA, BCKDHB, BCKDK, BCL10, BCL11A,
BCL2L1, BCL2L11, BCL2L12, BCL2L13, BCL2L2, BCL3, BCL6, BCL7A, BCL7B, BCL7C, BCL9, BCL9L, BCOR, BDNF, BDP1, BECN1, BEGAIN, BEND3, BEND6, BEND7, BEST3, BFAR, BFSP1, BHLHE40, BICC1,
BICD1, BICDL1, BICRA, BIN1, BIRC3, BIRC6, BIRC7, BIVM, BKGD, BLCAP, BLOC1S1, BLOC1S2, BLOC1S3, BLOC1S4, BLOC1S6, BLTP1, BLVRB, BLZF1, BMAL2, BMERB1, BMI1, BMP1, BMP2K, BMP4, BMP5,
BMPER, BMPR1A, BMPR1B, BNC2, BNIP1, BNIP2, BNIP3L, BOD1, BOLA3, BOP1, BORA, BORCS7, BORCS7-ASMT, BPHL, BPNT1, BPTF, BRAP, BRAT1, BRCA1, BRCC3, BRD1, BRD2, BRD3OS, BRD9, BRF1,
BRI3, BRIP1, BRMS1, BRMS1L, BROX, BRPF1, BRPF3, BRWD1, BSG, BTAF1, BTBD1, BTBD10, BTBD19, BTBD3, BTBD7, BTF3, BTF3L4, BTG1, BTG2, BUB1B, BUB3, BUD31, BYSL, BZW1, BZW2,
C10orf143, C11orf96, C11orf98, C12orf43, C12orf57, C12orf76, C14orf119, C14orf132, C14orf93, C15orf40, C15orf61, C17orf100, C17orf58, C17orf67, C17orf75, C18orf32, C19orf12, C19orf25, C19orf33, C19orf47, C19orf48P, C19orf53, C1GALT1, C1GALT1C1, C1GALT1C1L,
C1orf105, C1orf159, C1orf35, C1orf50, C1orf56, C1orf74, C1QBP, C1QTNF6, C1RL, C1S, C2, C21orf58, C22orf46P, C2CD2, C2CD2L, C2CD3, C2CD5, C2orf15, C2orf42, C2orf76, C2orf81, C3, C3orf38, C3orf52, C3orf80,
C4orf33, C4orf36, C4orf46, C5orf15, C5orf24, C5orf34, C5orf47, C6orf120, C6orf136, C6orf141, C6orf58, C6orf62, C6orf89, C7orf25, C8G, C8orf33, C8orf44, C8orf58, C8orf76, C8orf82, C9orf43, C9orf85, CA11, CA12, CA13,
CA2, CAAP1, CAB39, CAB39L, CABLES1, CABYR, CACHD1, CACNA1G, CACNA2D1, CACNB1, CACNB3, CACTIN, CACUL1, CACYBP, CADM1, CADM2, CADPS2, CALCOCO1, CALD1, CALM1, CALM2, CALM3, CALR, CAMK1D, CAMK2D,
CAMK2N2, CAMKK1, CAMKK2, CAMKMT, CAMLG, CAMSAP2, CAMTA1, CAND1, CANT1, CANX, CAP1, CAP2, CAPG, CAPN1, CAPN10, CAPN12, CAPN15, CAPN2, CAPN7, CAPNS1, CAPRIN1, CAPRIN2, CAPS2, CARD10, CARD19,
CARD8, CARHSP1, CARINH, CARMIL1, CARNMT1, CARS2, CASC3, CASD1, CASK, CASKIN2, CASP3, CASP9, CAST, CASTOR1, CASTOR2, CASTOR3P, CATSPERB, CATSPERD, CATSPERG, CATSPERQ, CAV1, CAV2, CBFA2T2, CBFB, CBLN3,
CBR4, CBX1, CBX3, CBX4, CBX5, CBX8, CC2D2B, CCAR1, CCDC107, CCDC117, CCDC12, CCDC122, CCDC126, CCDC127, CCDC137, CCDC138, CCDC14, CCDC142, CCDC146, CCDC148, CCDC150, CCDC159, CCDC163, CCDC167, CCDC171,
CCDC174, CCDC18, CCDC183, CCDC184, CCDC186, CCDC191, CCDC25, CCDC28A, CCDC28A-AS1, CCDC32, CCDC34, CCDC38, CCDC40, CCDC43, CCDC47, CCDC57, CCDC59, CCDC6, CCDC61, CCDC66, CCDC68, CCDC7, CCDC80, CCDC82, CCDC83,
CCDC85A, CCDC85C, CCDC88A, CCDC88B, CCDC9, CCDC90B, CCDC92, CCDC97, CCDC9B, CCL2, CCN1, CCN5, CCNB2, CCNC, CCND1, CCND3, CCNE2, CCNF, CCNG1, CCNH, CCNI, CCNJL, CCNK, CCNL1, CCNQ,
CCNT1, CCNT2, CCNYL1, CCPG1, CCS, CCSAP, CCSER2, CCT2, CCT3, CCT4, CCT5, CCT6A, CCT6B, CCT7, CCT8, CD109, CD151, CD164, CD24, CD274, CD276, CD2AP, CD2BP2, CD320, CD44,
CD46, CD47, CD55, CD59, CD63, CD68, CD80, CD8A, CD99L2, CDADC1, CDC14A, CDC14B, CDC16, CDC20, CDC20B, CDC23, CDC25A, CDC25B, CDC25C, CDC27, CDC34, CDC37L1, CDC40, CDC42, CDC42BPA,
CDC42BPB, CDC42EP1, CDC42EP3, CDC42EP4, CDC42EP5, CDC42SE1, CDC42SE2, CDC50A, CDC5L, CDC6, CDC7, CDC73, CDCA2, CDCA3, CDCA4, CDH2, CDH23, CDH24, CDH4, CDHR2, CDHR3, CDIPT, CDK10, CDK11A, CDK11B,
CDK12, CDK13, CDK16, CDK17, CDK18, CDK19, CDK2AP2, CDK4, CDK5, CDK5RAP1, CDK5RAP2, CDK5RAP3, CDK6, CDK7, CDK8, CDK9, CDKL1, CDKL2, CDKL3, CDKL5, CDKN1A, CDKN1B, CDKN2AIP, CDKN2C, CDKN3,
CDNF, CDON, CDPF1, CDR2, CDS2, CDT1, CDV3, CDYL2, CEACAM1, CEACAM7, CEBPA, CEBPB, CEBPD, CEBPG, CEBPZ, CEBPZOS, CELF1, CELSR1, CELSR3, CEMIP2, CENPC, CENPF, CENPK, CENPL, CENPN,
CENPO, CENPP, CENPS, CENPS-CORT, CENPT, CENPX, CEP112, CEP120, CEP135, CEP164, CEP170, CEP192, CEP20, CEP250, CEP290, CEP350, CEP43, CEP44, CEP57, CEP63, CEP76, CEP83, CEP95, CEPT1, CERK,
CERS2, CERS5, CERS6, CERT1, CES2, CETN3, CFAP119, CFAP20, CFAP20DC, CFAP210, CFAP221, CFAP298, CFAP298-TCP10L, CFAP36, CFAP52, CFAP54, CFAP61, CFAP68, CFAP69, CFAP73, CFAP97, CFAP99, CFDP1, CFL2, CFLAR,
CGB1, CGGBP1, CGN, CGRRF1, CHAC2, CHAF1A, CHCHD1, CHCHD2, CHCHD4, CHCT1, CHD1, CHD1L, CHD2, CHD3, CHD4, CHD8, CHD9, CHDH, CHEK1, CHEK2, CHFR, CHGB, CHIC1, CHKA, CHLSN,
CHML, CHMP1A, CHMP1B, CHMP2B, CHMP3, CHMP4A, CHMP4B, CHMP5, CHMP7, CHORDC1, CHP1, CHPF2, CHPT1, CHRAC1, CHRNA5, CHRNB4, CHST12, CHST15, CHST3, CHSY1, CHTF8, CHTOP, CHURC1, CHURC1-FNTB, CIAO1,
CIAO2A, CIAO2B, CIAPIN1, CIB1, CIBAR1, CIC, CILK1, CIMIP6, CINP, CIRBP, CISD1, CISD2, CISD3, CIT, CITED1, CITED2, CIZ1, CKAP2, CKAP2L, CKAP5, CKLF, CKS1B, CKS2, CLASP1, CLASP2,
CLBA1, CLCC1, CLCF1, CLCN3, CLCN5, CLCN6, CLDN1, CLDN12, CLDN16, CLDN23, CLDN6, CLDND2, CLEC1A, CLEC9A, CLGN, CLHC1, CLIC1, CLIC4, CLINT1, CLIP1, CLIP4, CLK1, CLK2, CLN3, CLN5,
CLN8, CLOCK, CLP1, CLPX, CLSPN, CLSTN3, CLTA, CLTB, CLTC, CLU, CLUH, CLUL1, CLYBL, CMC1, CMC2, CMIP, CMPK1, CMPK2, CMTM3, CMTM4, CMTM7, CNBP, CNDP2, CNIH1, CNIH4,
CNKSR3, CNN3, CNNM2, CNOT1, CNOT10, CNOT12, CNOT2, CNOT4, CNOT6, CNOT6L, CNOT7, CNOT8, CNOT9, CNP, CNPPD1, CNPY2, CNTD1, CNTLN, CNTN1, CNTNAP2, CNTNAP3B, CNTNAP3C, CNTRL, CNTROB, COA1,
COA3, COA4, COA5, COA6, COA7, COA8, COASY, COBLL1, COG1, COG2, COG4, COG5, COG8, COIL, COL12A1, COL19A1, COL27A1, COL4A1, COL4A2, COL7A1, COLGALT1, COMMD1, COMMD2, COMMD3, COMMD3-BMI1,
COMMD5, COMMD6, COMT, COMTD1, COP1, COPB1, COPB2, COPG1, COPS4, COPS5, COPS7A, COPS7B, COPS8, COPZ1, COQ10A, COQ10B, COQ5, COQ6, COQ8A, COQ8B, COQ9, CORO1C, CORO2A, CORO6, CORO7,
COTL1, COX11, COX14, COX15, COX16, COX18, COX19, COX20, COX4I1, COX5A, COX6A1, COX6C, COX7A2, COX7A2L, COX8A, COXFA4, CP, CPD, CPE, CPEB2, CPEB4, CPLANE1, CPLANE2, CPLX2, CPNE1,
CPNE2, CPNE8, CPOX, CPS1, CPSF2, CPSF3, CPSF4, CPSF6, CPT1A, CRACD, CRAMP1, CRAT, CRBN, CRCP, CREB1, CREB3, CREB3L2, CREB3L4, CREBBP, CREBL2, CREBRF, CREBZF, CREG1, CREG2, CRELD1,
CREM, CRIM1, CRIP1, CRIPAK, CRIPT, CRISPLD1, CRK, CRKL, CRLF3, CRLS1, CRNKL1, CROT, CRPPA, CRTAP, CRTC2, CRTC3, CRY2, CRYBG3, CRYM, CRYZ, CRYZL1, CS, CSAD, CSE1L, CSGALNACT1,
CSK, CSKMT, CSNK1A1, CSNK1D, CSNK1E, CSNK1G1, CSNK1G3, CSPP1, CSRNP1, CSRNP2, CSRP1, CSRP2, CSTB, CSTPP1, CT62, CTBP2, CTCF, CTDNEP1, CTDSP1, CTDSP2, CTH, CTIF, CTNNA1, CTNNB1, CTNND2,
CTPS1, CTRC, CTSB, CTSC, CTTNBP2NL, CTU2, CUEDC1, CUL1, CUL2, CUL3, CUL4B, CUL9, CUTC, CUX1, CWC25, CXADR, CXCL1, CXCL16, CXCL8, CXXC4, CXXC5, CYB561, CYB561A3, CYB5A, CYB5B,
CYB5D1, CYB5D2, CYB5R5, CYBC1, CYC1, CYCS, CYFIP1, CYP1B1, CYP20A1, CYP24A1, CYP27C1, CYP2R1, CYP2S1, CYP39A1, CYP3A5, CYP4F11, CYP4V2, CYREN, CYRIB, CYSTM1, CYTH1, CYTH3, CYTH4, CZIB, D2HGDH,
DAAM1, DAB1, DACT3, DAG1, DAGLB, DALRD3, DAP, DAP3, DAPK1, DAPK2, DAPK3, DARS1, DARS2, DBF4, DBF4B, DBI, DBNL, DBP, DBT, DCAF11, DCAF12, DCAF13, DCAF17, DCAF5, DCAF6,
DCAF7, DCAF8, DCAKD, DCBLD1, DCBLD2, DCDC2, DCLRE1A, DCLRE1C, DCP1A, DCP1B, DCP2, DCPH1, DCTD, DCTN1, DCTN2, DCTN4, DCTN5, DCUN1D2, DCUN1D3, DCUN1D4, DCUN1D5, DCXR, DDA1, DDB1, DDB2,
DDC, DDHD1, DDHD2, DDI2, DDIT3, DDX1, DDX10, DDX17, DDX18, DDX19A, DDX19B, DDX21, DDX23, DDX27, DDX28, DDX31, DDX3X, DDX41, DDX42, DDX46, DDX47, DDX5, DDX51, DDX55, DDX59,
DDX6, DDX60, DDX60L, DEAF1, DECR1, DECR2, DEDD, DEDD2, DEF8, DEFB121, DEGS1, DEK, DELE1, DEMA1, DENND11, DENND1B, DENND2B, DENND3, DENND4A, DENND4B, DENND4C, DENND5B, DENND6A, DENR, DEPDC1,
DEPDC1B, DEPDC4, DERPC, DESI1, DESI2, DET1, DEXI, DGAT1, DGCR8, DGKA, DGKD, DGKE, DGKH, DGKZ, DGLUCY, DHCR24, DHDDS, DHODH, DHRS1, DHRS13, DHRS4L2, DHRS7B, DHX16, DHX29, DHX30,
DHX32, DHX33, DHX38, DHX40, DHX57, DHX58, DHX8, DHX9, DIABLO, DIAPH1, DIAPH2, DICER1, DIDO1, DIMT1, DIO2, DIP2A, DIP2B, DIP2C, DIPK1A, DIPK2A, DIS3, DIS3L, DIS3L2, DISP2, DKC1,
DKK1, DKK3, DKKL1, DLD, DLEU1, DLG1, DLG4, DLGAP4, DLL4, DLST, DLX4, DMAC2, DMAC2L, DMAP1, DMGDH, DMKN, DMTF1, DMTN, DMWD, DMXL2, DNAAF10, DNAAF19, DNAAF2, DNAAF3, DNAAF4,
DNAAF9, DNAH14, DNAH2, DNAH7, DNAI1, DNAI4, DNAJA1, DNAJA2, DNAJA3, DNAJB1, DNAJB11, DNAJB12, DNAJB14, DNAJB2, DNAJB4, DNAJB9, DNAJC1, DNAJC10, DNAJC11, DNAJC14, DNAJC16, DNAJC17, DNAJC19, DNAJC2, DNAJC21,
DNAJC24, DNAJC25, DNAJC25-GNG10, DNAJC3, DNAJC4, DNAJC5, DNAJC7, DNAJC8, DNASE1, DNASE1L1, DNER, DNHD1, DNM1, DNM1L, DNMT3A, DNMT3B, DOC2A, DOCK11, DOCK4, DOCK5, DOCK7, DOCK8, DOCK9, DOK4, DOLK,
DONSON, DOT1L, DPAGT1, DPCD, DPF1, DPF2, DPF3, DPH1, DPH3, DPH5, DPH6, DPH7, DPM1, DPM2, DPM3, DPP3, DPP8, DPP9, DPY19L1, DPY19L3, DPY19L4, DPYD, DPYSL2, DR1, DRAM1,
DRAM2, DRC10, DRC2, DRC3, DRC8, DRG1, DRG2, DSC2, DSCC1, DSE, DSP, DST, DSTN, DTD1, DTL, DTWD1, DTWD2, DTX3L, DTYMK, DUS1L, DUS2, DUS4L, DUSP1, DUSP10, DUSP11,
DUSP12, DUSP14, DUSP16, DUSP19, DUSP3, DUSP4, DUSP6, DUSP8, DVL1, DVL2, DVL3, DYNC1H1, DYNC1I2, DYNC1LI1, DYNC1LI2, DYNC2H1, DYNC2I1, DYNC2I2, DYNC2LI1, DYNLL1, DYNLL2, DYNLRB1, DYNLT1, DYNLT2, DYNLT2B,
DYNLT3, DYRK1A, DYRK4, DZANK1, DZIP1, E2F3, E2F4, E2F5, E2F7, E4F1, EAF1, EARS2, EBAG9, EBF1, EBF4, EBPL, ECD, ECE2, ECH1, ECHDC1, ECHDC2, ECPAS, ECT2, EDA2R, EDARADD,
EDC4, EDEM1, EDEM2, EDEM3, EDN1, EEA1, EED, EEF1A1, EEF1A2, EEF1AKMT1, EEF1AKMT2, EEF1AKMT3, EEF1AKMT4, EEF1AKMT4-ECE2, EEF1D, EEF1E1, EEF1G, EEF2K, EEPD1, EFCAB10, EFCAB13, EFCAB14, EFEMP2, EFHB, EFHC1,
EFL1, EFNA3, EFNA5, EFNB1, EFNB2, EFR3B, EFTUD2, EGFR, EGLN2, EGLN3, EGR2, EGR3, EGR4, EHBP1, EHBP1L1, EHD1, EHMT1, EHMT2, EID1, EIF1, EIF1AD, EIF1AX, EIF1B, EIF2A, EIF2AK1,
EIF2AK2, EIF2AK4, EIF2B1, EIF2B3, EIF2B4, EIF2B5, EIF2D, EIF2S1, EIF2S2, EIF2S3, EIF3A, EIF3B, EIF3D, EIF3E, EIF3G, EIF3H, EIF3J, EIF3K, EIF3L, EIF4A1, EIF4A3, EIF4B, EIF4E, EIF4ENIF1, EIF4G1,
EIF4G2, EIF4G3, EIF4H, EIF5, EIF5A, EIF5B, EIPR1, ELAC2, ELANE, ELAVL2, ELF1, ELF2, ELF3, ELK4, ELL2, ELMOD3, ELOA, ELOC, ELOVL1, ELP1, ELP3, ELP5, EMB, EMC1, EMC10,
EMC2, EMC3, EMC4, EMC6, EMC7, EMC8, EMC9, EMD, EME1, EME2, EMG1, EML1, EML2, EML4, EML6, EMP3, EMSY, ENAH, ENC1, ENDOD1, ENDOG, ENDOV, ENHO, ENKUR, ENO1,
ENO3, ENOPH1, ENOSF1, ENOX2, ENPP1, ENPP3, ENSA, ENTPD4, ENTPD5, ENTPD7, ENTR1, ENTREP2, ENY2, EOLA2, EOMES, EP300, EPB41L2, EPB41L4B, EPC1, EPHA3, EPHA4, EPHA5, EPHA6, EPHB4, EPHX1,
EPM2A, EPM2AIP1, EPN1, EPRS1, EPS8, EPS8L2, ERAL1, ERAP1, ERBB2, ERBB3, ERBIN, ERC1, ERCC4, ERCC6L, ERCC6L2, ERCC8, EREG, ERF, ERGIC1, ERGIC2, ERH, ERI1, ERI2, ERLIN2, ERLN,
ERMARD, ERMP1, ERN1, ERO1A, ERP29, ERP44, ERRFI1, ERVK3-1, ESAM, ESCO1, ESCO2, ESF1, ESPL1, ESR2, ESRP2, ESRRA, ESS2, ESYT1, ESYT2, ETAA1, ETF1, ETFA, ETFDH, ETHE1, ETS1,
ETS2, ETV1, ETV2, ETV3, ETV4, ETV5, EVA1A, EVA1C, EVPL, EWSR1, EXD1, EXD2, EXD3, EXO1, EXOC2, EXOC3L4, EXOC5, EXOC8, EXOG, EXOSC3, EXOSC4, EXOSC5, EXOSC8, EXT1, EXTL2,
EXTL3, EYA3, EZH2, EZR, F5, F8, FAABTP, FAAP100, FAAP20, FAAP24, FABP5, FADS1, FADS2, FADS3, FAF1, FAHD1, FAM107B, FAM110A, FAM111A, FAM114A1, FAM114A2, FAM120A, FAM120AOS, FAM131B, FAM133B,
FAM135A, FAM13A, FAM149A, FAM149B1, FAM151B, FAM161A, FAM161B, FAM162A, FAM167A, FAM168A, FAM168B, FAM169A, FAM171A2, FAM174A, FAM174B, FAM174C, FAM177A1, FAM178B, FAM185A, FAM187A, FAM193A, FAM193B, FAM199X, FAM20C, FAM216A,
FAM219A, FAM219B, FAM220A, FAM222B, FAM227B, FAM228B, FAM234A, FAM234B, FAM241A, FAM24B, FAM3C, FAM43A, FAM53C, FAM76B, FAM81A, FAM89A, FAM91A1, FANCA, FANCC, FANCG, FANCI, FANCL, FANCM, FANK1, FAR1,
FARP1, FARP2, FAS, FASN, FASTK, FASTKD3, FASTKD4, FASTKD5, FAT1, FAU, FBF1, FBL, FBN2, FBXL13, FBXL14, FBXL17, FBXL18, FBXL19, FBXL2, FBXL20, FBXL4, FBXL5, FBXL6, FBXL9P, FBXO11,
FBXO16, FBXO17, FBXO21, FBXO22, FBXO24, FBXO27, FBXO28, FBXO30, FBXO31, FBXO33, FBXO34, FBXO38, FBXO4, FBXO42, FBXO45, FBXO48, FBXO5, FBXO7, FBXO8, FBXO9, FBXW11, FBXW2, FBXW5, FBXW7, FBXW9,
FCGRT, FCHO2, FCHSD2, FCRLB, FDFT1, FDPS, FDX2, FDXACB1, FDXR, FEM1A, FEM1B, FEM1C, FEN1, FERMT1, FERMT2, FERRY3, FETUB, FGD4, FGD6, FGF18, FGFR1, FGFR1OP2, FGFR2, FGFR3, FGGY,
FGL1, FH, FHAD1, FHIP1B, FHOD1, FIBP, FICD, FIGN, FIGNL1, FIS1, FITM2, FIZ1, FJX1, FKBP10, FKBP14, FKBP15, FKBP1A, FKBP2, FKBP3, FKBP4, FKBP5, FKBP7, FKSG49, FKTN, FLACC1,
FLAD1, FLCN, FLII, FLNA, FLNB, FLOT1, FLOT2, FLRT2, FLRT3, FLT3LG, FLVCR1, FMC1, FMNL1, FMO5, FN3KRP, FNBP1, FNBP4, FNDC11, FNDC3A, FNDC3B, FNIP1, FNTA, FOCAD, FOS, FOSB,
FOSL2, FOXA1, FOXA2, FOXA3, FOXD1, FOXJ2, FOXJ3, FOXK1, FOXK2, FOXN2, FOXN3, FOXP1, FOXQ1, FPGS, FPGT, FRA10AC1, FRAS1, FRAT1, FRAT2, FREM1, FRMD5, FRMD6, FRMD8, FRS3, FRY,
FRYL, FSAF1, FSCN1, FSD1L, FSIP1, FST, FSTL3, FSTL4, FTCDNL1, FTL, FTO, FTSJ1, FTSJ3, FUBP1, FUBP3, FUNDC2, FURIN, FUS, FUT8, FUZ, FXN, FXR1, FXR2, FXYD2, FXYD5,
FYRD1, FYTTD1, FZD1, FZD4, FZD5, FZD7, FZD8, FZD9, G2E3, G3BP1, G3BP2, G6PC3, G6PD, GAB1, GAB2, GABARAP, GABARAPL2, GABBR1, GABBR2, GABPA, GABPB1, GABPB2, GABRA5, GABRB3, GAD1,
GADD45A, GAK, GAL3ST1, GALE, GALK1, GALK2, GALNT1, GALNT10, GALNT11, GALNT12, GALNT13, GALNT18, GALNT2, GALNT4, GALNTL6, GALT, GAN, GANC, GAREM1, GARIN5A, GARS1, GART, GAS1, GAS2L3, GAST,
GATA3, GATA6, GATAD2A, GATAD2B, GATM, GBA2, GBX1, GBX2, GCA, GCC1, GCC2, GCFC2, GCGR, GCLC, GCLM, GCNT1, GCNT2, GCSH, GDAP1, GDAP2, GDE1, GDF15, GDF5, GDF9, GDI2,
GDPD1, GDPGP1, GEMIN2, GEMIN4, GEMIN6, GEMIN8, GEN1, GET1, GET4, GFER, GFI1B, GFM1, GFOD2, GFPT1, GFUS, GGA2, GGA3, GGCT, GGCX, GGH, GGNBP2, GGPS1, GGT1, GGT7, GHDC,
GHR, GID4, GID8, GIGYF2, GINS3, GIPC1, GIPC2, GIPR, GIT1, GIT2, GJD3, GK5, GKAP1, GLA, GLB1L, GLB1L3, GLCCI1, GLDC, GLE1, GLG1, GLI1, GLIPR1L1, GLIPR1L2, GLIS2, GLIS3,
GLMN, GLOD4, GLOD5, GLP2R, GLRA1, GLRX2, GLRX3, GLRX5, GLS, GLT8D1, GLT8D2, GLUD1, GLYR1, GMCL1, GMEB2, GMFB, GMNN, GMPPA, GMPR2, GMPS, GNA12, GNA13, GNAI1, GNAI2, GNAL,
GNAQ, GNB1L, GNB2, GNB4, GNB5, GNE, GNG12, GNG5, GNL1, GNL3, GNPAT, GNPTAB, GNRH2, GOLGA1, GOLGA7, GOLGA8M, GOLIM4, GOLM1, GOLM2, GOLPH3, GOLPH3L, GOLT1A, GOLT1B, GON7, GOPC,
GORAB, GORASP1, GORASP2, GOSR1, GOSR2, GOT1, GOT2, GPAA1, GPAM, GPANK1, GPAT3, GPAT4, GPATCH1, GPATCH11, GPATCH2, GPATCH2L, GPATCH4, GPATCH8, GPBP1, GPBP1L1, GPCPD1, GPD1L, GPHN, GPHRA, GPLD1,
GPN3, GPNMB, GPR107, GPR108, GPR137, GPR137C, GPR162, GPR180, GPR21, GPR3, GPR37, GPR39, GPR63, GPRC5A, GPRIN2, GPRIN3, GPS1, GPS2, GPSM3, GPT2, GPX2, GPX3, GPX4, GRAMD1A, GRAMD1B,
GRB10, GRB14, GRB2, GRB7, GREB1L, GRK4, GRK5, GRK6, GRN, GRSF1, GRWD1, GSAP, GSDMD, GSE1, GSK3B, GSN, GSPT1, GSR, GSS, GSTA4, GSTCD, GSTP1, GSTZ1, GTF2A1, GTF2B,
GTF2E1, GTF2F2, GTF2H1, GTF2H3, GTF2H4, GTF2I, GTF3C1, GTF3C2, GTF3C3, GTF3C6, GTPBP1, GTPBP10, GTPBP2, GTPBP3, GTPBP4, GTPBP8, GUCY2D, GUK1, GULP1, GUSB, GVQW3, GXYLT1, GXYLT2, GYG1, GYS1,
GZF1, H1-0, H1-10, H1-3, H2AC11, H2AC12, H2AC14, H2AC20, H2AX, H2AZ1, H2AZ2, H2BC12, H2BC13, H2BC15, H2BC21, H2BC4, H2BC5, H3-3A, H3C1, H4C1, HABP4, HACD1, HACD2, HACD3, HACE1,
HAGH, HAPSTR1, HARS1, HARS2, HAS2, HASPIN, HAUS2, HAUS3, HAUS4, HAUS5, HAVCR1, HAVCR2, HAX1, HBP1, HBS1L, HCFC1R1, HCFC2, HCN3, HDAC1, HDAC2, HDAC3, HDAC5, HDAC7, HDAC8, HDAC9,
HDDC2, HDDC3, HDGF, HDGFL2, HDGFL3, HDHD2, HDHD3, HDIP1, HDLBP, HEATR1, HEATR3, HEATR4, HEATR5A, HEATR5B, HEBP1, HEBP2, HECTD1, HECTD2, HECTD4, HECW1, HECW2, HELB, HELZ, HELZ2, HEMK2,
HERC4, HERC6, HERPUD1, HERPUD2, HES4, HEXA, HEXB, HEXD, HEXIM2, HGH1, HGSNAT, HHAT, HHEX, HIBADH, HIBCH, HID1, HIF1A, HIGD1A, HIGD2A, HIGD2B, HIKESHI, HILPDA, HINT1, HINT2, HINT3,
HIP1R, HIPK1, HIPK2, HIPK3, HIRA, HIRIP3, HIVEP1, HIVEP2, HJV, HKDC1, HLA-DMA, HMCN1, HMG20A, HMG20B, HMGA1, HMGA2, HMGB1, HMGB2, HMGB3, HMGCR, HMGCS1, HMGN1, HMGN2, HMGN3, HMGN4,
HMGN5, HMGXB3, HMMR, HMOX1, HMOX2, HNRNPA0, HNRNPA1, HNRNPA2B1, HNRNPA3, HNRNPAB, HNRNPC, HNRNPD, HNRNPDL, HNRNPF, HNRNPH1, HNRNPH2, HNRNPH3, HNRNPK, HNRNPL, HNRNPLL, HNRNPM, HNRNPR, HNRNPU, HNRNPUL1, HNRNPUL2,
HNRNPUL2-BSCL2, HOMER1, HOMER2, HOMER3, HOOK2, HOOK3, HOXA1, HOXA13, HOXA6, HOXB3, HOXB8, HOXC13, HP1BP3, HPCAL1, HPGD, HPS3, HPS5, HPS6, HR, HRCT1, HRH1, HRK, HROB, HS3ST3B1, HSBP1,
HSCB, HSD11B1L, HSD11B2, HSD17B10, HSD17B11, HSD17B12, HSD17B14, HSD17B4, HSD17B8, HSDL2, HSF1, HSP90AA1, HSP90AB1, HSPA12A, HSPA13, HSPA14, HSPA1A, HSPA1B, HSPA1L, HSPA2, HSPA4, HSPA4L, HSPA5, HSPA6, HSPA8,
HSPA9, HSPB1, HSPB6, HSPB8, HSPB9, HSPBAP1, HSPD1, HSPE1, HSPE1-MOB4, HTD2, HTR5A, HTRA1, HTT, HUNK, HUWE1, HYAL3, HYCC1, HYCC2, HYLS1, HYOU1, IAH1, IARS1, IBA57, ICA1L, ICE1,
ICE2, ID1, ID2, ID3, ID4, IDE, IDH1, IDH2, IDH3A, IDH3B, IDH3G, IDI1, IER2, IER3, IER5, IFFO2, IFI35, IFIT5, IFITM1, IFRD1, IFT122, IFT140, IFT172, IFT20, IFT38,
IFT43, IFT46, IFT52, IFT56, IFT57, IFT70B, IFT74, IFT80, IFTAP, IGF1R, IGF2BP1, IGF2BP2, IGF2BP3, IGFBP2, IGFBP3, IGFBP4, IGFBP6, IGFBP7, IGFLR1, IGHMBP2, IGSF11, IK, IKBIP, IKBKG, IL11,
IL11RA, IL12B, IL13RA1, IL15RA, IL17D, IL18, IL18R1, IL1R1, IL1R2, IL1RAP, IL20RA, IL27RA, IL4R, IL5, IL5RA, IL6, IL6ST, ILF3, ILKAP, IMMP2L, IMMT, IMP3, IMP4, IMPA1, IMPA2,
IMPDH1, INAFM1, INCA1, ING1, ING2, ING3, ING5, INHBA, INHBE, INIP, INO80B, INO80C, INO80D, INPP1, INPP5A, INPP5K, INSIG2, INSL4, INTS1, INTS10, INTS12, INTS13, INTS3, INTS4, INTS5,
INTS6, INTS7, INTS8, INTU, INVS, IP6K2, IPMK, IPO11, IPO4, IPO8, IQANK1, IQCH, IQCK, IQCN, IQGAP1, IQGAP3, IRAK2, IRAK4, IREB2, IRF1, IRF2, IRF2BP2, IRF2BPL, IRF3, IRF5,
IRF9, IRGQ, IRS1, IRX2, IRX2-DT, IRX5, ISCA1, ISCA2, ISG15, ISG20L2, ISM1, ISOC1, IST1, ITCH, ITFG1, ITGA1, ITGA2, ITGA2B, ITGA3, ITGA5, ITGA6, ITGA7, ITGA9, ITGAE, ITGAV,
ITGB1, ITGB1BP1, ITGB3BP, ITGB5, ITGB7, ITGB8, ITGBL1, ITK, ITPA, ITPK1, ITPKA, ITPR1, ITPR2, ITPR3, ITPRID2, ITPRIPL2, ITSN1, ITSN2, IVNS1ABP, JADE1, JADE2, JAG1, JAK1, JAK2, JAZF1,
JDP2, JHY, JKAMP, JMJD1C, JMJD4, JMJD6, JMJD8, JMY, JOSD1, JOSD2, JPT1, JPT2, JRK, JRKL, JTB, JUND, KANK1, KANK2, KANK3, KANSL1, KANSL1L, KANSL2, KANSL3, KARS1, KAT14,
KAT2A, KAT2B, KAT5, KAT6A, KATNA1, KATNBL1, KATNIP, KAZALD1, KBTBD2, KBTBD4, KBTBD6, KCMF1, KCNC3, KCNF1, KCNH1, KCNH5, KCNIP2, KCNJ2, KCNMB4, KCNN1, KCNN3, KCNV1, KCTD1, KCTD11, KCTD13,
KCTD19, KCTD2, KCTD3, KCTD5, KCTD7, KCTD9, KDM1A, KDM1B, KDM2A, KDM2B, KDM3A, KDM3B, KDM4C, KDM6A, KDM6B, KDM7A, KDM8, KDSR, KHDC4, KHDRBS1, KHDRBS3, KHK, KHNYN, KIAA0319, KIAA0586,
KIAA0753, KIAA0825, KIAA0930, KIAA1191, KIAA1328, KIAA1586, KIAA1671, KIAA1755, KIAA1958, KIAA2013, KICS2, KIF11, KIF13A, KIF14, KIF16B, KIF18A, KIF18B, KIF1B, KIF1C, KIF20B, KIF21A, KIF23, KIF2A, KIF2C, KIF3A,
KIF3C, KIF5A, KIF9, KIFAP3, KIFC1, KIFC2, KIFC3, KIN, KIRREL3, KITLG, KIZ, KLC1, KLC2, KLF4, KLF6, KLF7, KLHDC1, KLHDC10, KLHDC2, KLHDC4, KLHL12, KLHL17, KLHL18, KLHL2, KLHL20,
KLHL21, KLHL23, KLHL25, KLHL27, KLHL29, KLHL36, KLHL4, KLHL42, KLRG1, KLRK1, KMT2B, KMT2C, KMT2D, KMT2E, KMT5B, KMT5C, KPNA1, KPNA2, KPNA3, KPNA4, KPNA6, KPNA7, KPNB1, KRABD2, KRAS,
KRCC1, KREMEN2, KRIT1, KRT18, KRT7, KRT8, KRT80, KRT86, KRTCAP2, KRTDAP, KSR1, KTN1, KYAT1, L2HGDH, L3HYPDH, L3MBTL3, LACC1, LACTB, LAD1, LAMA5, LAMB1, LAMC1, LAMC2, LAMTOR2, LAMTOR5,
LANCL1, LANCL2, LARP1, LARP1B, LARP4B, LARS1, LASP1, LATS1, LBH, LBHD1, LBR, LBX2, LCA5, LCA5L, LCMT2, LCOR, LDAF1, LDAH, LDHA, LDHB, LDHD, LDLR, LEMD2, LEMD3, LENG8,
LEO1, LEPR, LEPROT, LETM1, LETMD1, LFNG, LGALS8, LGMN, LGR4, LHX1, LHX4, LIAS, LIFR, LIG1, LIG3, LIG4, LIMA1, LIMCH1, LIMD1, LIMK1, LIMS1, LIN37, LIN52, LIN54, LIN7A,
LIN7B, LIN7C, LINC03042, LINGO1, LINS1, LIPA, LIPT1, LITAF, LIX1L, LLGL2, LLPH, LMBR1, LMBRD2, LMCD1, LMF1, LMNA, LMNB1, LMNB2, LMO4, LMTK2, LNP1, LNPEP, LNX2, LONP1, LONP2,
LPCAT3, LPCAT4, LPGAT1, LPIN2, LPXN, LRATD2, LRBA, LRCH1, LRCH4, LRFN4, LRGUK, LRIF1, LRIG1, LRIG2, LRIG3, LRP10, LRP11, LRP12, LRP3, LRP4, LRP6, LRP8, LRR1, LRRC14, LRRC20,
LRRC23, LRRC24, LRRC27, LRRC28, LRRC36, LRRC37A3, LRRC37B, LRRC40, LRRC41, LRRC45, LRRC46, LRRC49, LRRC57, LRRC59, LRRC75A, LRRC8A, LRRC8C, LRRD1, LRRFIP2, LRRIQ1, LRRIQ3, LRRK1, LRRK2, LRRN2, LRSAM1,
LRWD1, LSM1, LSM12, LSM14B, LSM2, LSM5, LSR, LTA4H, LTAP1, LTBP2, LTBP3, LTBP4, LTBR, LTO1, LUC7L, LUC7L2, LUC7L3, LURAP1L, LUZP1, LY6H, LYN, LYNX1, LYPD1, LYPD5, LYPLA1,
LYPLAL1, LYRM1, LYRM7, LYSET, LYSMD1, LYSMD3, LYZL6, LZIC, LZTFL1, LZTR1, LZTS2, M6PR, MACF1, MACIR, MACROH2A1, MAD1L1, MAD2L1BP, MAEA, MAF, MAF1, MAFA, MAFG, MAFK, MAGI1, MAGI3,
MAGT1, MALL, MALSU1, MALT1, MAMDC4, MAML1, MAML2, MAML3, MAMLD1, MAN1A2, MAN1B1, MAN2A2, MAN2C1, MANBAL, MANF, MAP1LC3B, MAP2K1, MAP2K2, MAP2K3, MAP2K4, MAP2K5, MAP3K1, MAP3K10, MAP3K11, MAP3K14,
MAP3K15, MAP3K3, MAP3K5, MAP3K8, MAP3K9, MAP4, MAP4K1, MAP4K3, MAP4K4, MAP4K5, MAP6D1, MAP7, MAP7D1, MAPDA, MAPK1, MAPK10, MAPK12, MAPK14, MAPK1IP1L, MAPK6, MAPK7, MAPKAP1, MAPKAPK3, MAPKAPK5, MAPKBP1,
MAPRE2, MAPRE3, MAPT, MARCHF10, MARCHF3, MARCHF6, MARCHF7, MARCHF9, MARCKS, MARF1, MARK2, MARK3, MARS1, MARS2, MARVELD1, MASTL, MAT2A, MAT2B, MATCAP2, MATN2, MATR3, MAVS, MAX, MAZ, MB21D2,
MBD1, MBD4, MBD5, MBD6, MBIP, MBLAC2, MBNL1, MBOAT1, MBOAT7, MBP, MBTD1, MBTPS1, MBTPS2, MC1R, MCAT, MCCC1, MCEE, MCFD2, MCIDAS, MCL1, MCM2, MCM3, MCM3AP, MCM4, MCM7,
MCM8, MCM9, MCMBP, MCOLN1, MCOLN3, MCRIP1, MCRIP2, MCRS1, MCU, MDC1, MDFIC, MDH2, MDM2, MDP1, ME2, MED12L, MED13, MED13L, MED14, MED15, MED18, MED19, MED20, MED21, MED22,
MED23, MED25, MED26, MED28, MED31, MED4, MED7, MEF2A, MEF2D, MEGF8, MEGF9, MEIS1, MEMO1, MEPCE, MERTK, MET, METAP1, METAP1D, METAP2, METRN, METRNL, METTL1, METTL15, METTL16, METTL17,
METTL21A, METTL23, METTL25, METTL25B, METTL26, METTL2A, METTL2B, METTL5, METTL6, METTL8, METTL9, MEX3B, MEX3C, MFAP3, MFAP3L, MFF, MFGE8, MFSD1, MFSD11, MFSD2B, MFSD6, MFSD8, MGAT1, MGAT2, MGAT4B,
MGAT5, MGAT5B, MGME1, MGRN1, MGST2, MIA2, MIA3, MIB1, MICAL2, MICAL3, MICB, MICOS10, MICOS10-NBL1, MID1, MID1IP1, MID2, MIDEAS, MIDN, MIEF2, MIER1, MIER3, MIGA1, MIMS1, MINDY1, MINDY2,
MIOS, MIP, MIPEP, MIPOL1, MIR1915HG, MIS18BP1, MISFA, MISP3, MITD1, MITF, MIX23, MKLN1, MKNK1, MKNK2, MKRN1, MKRN2, MKS1, MLEC, MLF1, MLF2, MLH1, MLLT10, MLLT3, MLNR, MLPH,
MLST8, MLX, MLXIPL, MMACHC, MMADHC, MMP15, MMP16, MMP28, MMRN2, MMS19, MNAT1, MND1, MNS1, MNT, MNX1, MOAP1, MOB1A, MOB1B, MOB3B, MOB4, MOCS2, MOGS, MOK, MON1A, MORC2,
MORC3, MORC4, MORF4L1, MORF4L2, MORN2, MORN5, MOV10, MPC1, MPC2, MPDU1, MPDZ, MPG, MPHOSPH10, MPHOSPH6, MPHOSPH9, MPLKIP, MPP3, MPPE1, MPRIP, MPV17, MPV17L2, MPZL1, MRGBP, MRM1, MRM2,
MRM3, MRNIP, MROH1, MRPL1, MRPL10, MRPL11, MRPL12, MRPL15, MRPL16, MRPL17, MRPL18, MRPL20, MRPL21, MRPL22, MRPL24, MRPL27, MRPL3, MRPL30, MRPL32, MRPL33, MRPL35, MRPL36, MRPL38, MRPL40, MRPL44,
MRPL45, MRPL46, MRPL47, MRPL48, MRPL49, MRPL50, MRPL51, MRPL52, MRPL53, MRPL58, MRPL9, MRPS11, MRPS12, MRPS16, MRPS18B, MRPS2, MRPS21, MRPS23, MRPS25, MRPS26, MRPS27, MRPS30, MRPS31, MRPS33, MRPS34,
MRPS35, MRPS5, MRPS6, MRPS7, MRPS9, MRRF, MRS2, MRTFA, MRTFB, MRTO4, MSANTD3, MSC, MSH2, MSH5, MSH6, MSI2, MSL1, MSL2, MSL3, MSMO1, MSMP, MSRB1, MSRB3, MSTO1, MT-CYB,
MT-ND2, MT-ND4, MT-ND6, MT1X, MT2A, MTA2, MTA3, MTAP, MTARC1, MTARC2, MTCH2, MTCL1, MTCL3, MTCP1, MTDH, MTERF3, MTERF4, MTF2, MTFMT, MTFR1, MTG2, MTHFD1, MTHFD1L, MTHFD2, MTHFD2L
